# Regulatory T(Treg) cell_Blood_Human

Organism: Homo sapiens
Source: Harmonizome dataset CellMarker Gene-Cell Type Associations
Set type: cell type
Association: gene-cell type associations by data aggregation
Measurement: association by data aggregation

Regulatory T(Treg) cell cell from Blood tissue from Human (CL_0000815) (CellMarker)

Genes (27):
ARID5B, BACH2, BATF, CCR7, CD3D, CD3E, CD4, CDC25B, CORO1B, CTLA4, ENTPD1, FANK1, FOXP3, GBP2, ICA1, ICOS, IKZF2, IL10RA, IL2RA, IL5RA, IL7R, PRDM1, RTKN2, S1PR4, TIGIT,
TNFRSF18, TNFRSF4
